Organism: Homo sapiens
Source: Probes & Drugs

Targets (6):
- KMT2A (lysine methyltransferase 2A): biochemical pActivity 4.45
- PDE4B (phosphodiesterase 4B): biochemical pActivity 4.3
- PDE4D (phosphodiesterase 4D): biochemical pActivity 4.3
- PDE4A (phosphodiesterase 4A): biochemical pActivity 7.3
- MEN1 (menin 1): biochemical pActivity 4.45
- PDE4C (phosphodiesterase 4C): biochemical pActivity 4.3

Compound: PD243011
